Disease: retinoschisis
Species: Homo sapiens
Database: GenCC gene-disease validity submissions
Identifier: MONDO:0004579

Genes (1):
- RS1 (retinoschisin 1): definitive (x-linked, G2P) PMID:2080952 PMID:9326935
